Organism: Mus musculus (genes given as human orthologs)
Source: Harmonizome dataset MPO Gene-Phenotype Associations
Set type: phenotype
Association: gene-phenotype associations from phenotyping studies of knockout mice
Measurement: association by various assays depending on phenotype

Genes (9):
- SYK (spleen associated tyrosine kinase)
- CREBBP (CREB binding lysine acetyltransferase)
- XRCC6 (X-ray repair cross complementing 6)
- CD79A (CD79a molecule)
- TCF3 (transcription factor 3)
- IKZF1 (IKAROS family zinc finger 1)
- SOX4 (SRY-box transcription factor 4)
- PRKDC (protein kinase, DNA-activated, catalytic subunit)
- CYCS (cytochrome c, somatic)

Gene set: absent pre-b cells
absence of the cells in the B lymphocyte lineage that have undergone VDJ rearrangement of the immunoglobulin heavy chain and are in the process of V-J rearrangement of the light chain: these cells express mu heavy chain on the cell surface (Mammalian Phenotype Ontology, MP_0000238)
Link: http://www.informatics.jax.org/searches/Phat.cgi?id=MP:0000238
